Gene set: biomarkers
Species: Homo sapiens
Database: Harmonizome dataset GeneRIF Biological Term Annotations
Set type: biological term
Association: gene-biological term associations from literature-supported statements describing functions of genes
Measurement: association by literature curation

Genes (604):
SGK3, APLN, IGF1R, IFI27, CR1, GJA1, MIR9-2, ALDOA, PDIA3, HSPA1A, MIR182, GRIN2B, KRT18, TLR7, ADORA1, GPC3, AGER, NPY, KLK11, HOXB8, TLR4, EWSR1, REG1B, CHI3L1, HIF1A,
PRM2, SBF1, MIR221, PPP1R1B, PLA2G7, HSPA4, LTF, SELE, ANPEP, PTK2, KNG1, MIR206, DLGAP5, WIF1, MIR16-2, ONECUT1, FLT4, CRABP1, MIR143, SLC16A4, IL17A, ANXA11, MMP3, FMR1, CLDN7,
HP, POU5F1, MIR23B, STAT3, IL12RB2, CASP8, ERG, PAX6, CLOCK, KDR, SYK, SATB2, PF4, SLC29A1, FLT1, CCNA2, RPS4Y1, BCL2, MIR106B, GPX3, NFE2L2, RETN, GSTM1, SP4, MCL1,
TFAP2C, ANKRD1, NFKB1, FOXP3, TP63, DNMT3B, BCL6, FGFBP2, CDH5, MIR152, THBD, IFNB1, PARK7, SFN, MIR155, BRCA1, APOA4, MIR200B, RB1, MIR9-3, IL12B, CD99, MUC1, CDKN1A, ERCC2,
PDPN, HRAS, HADHA, MIR183, MS4A1, DDB1, TNNT2, ST2, CREB1, CGB3, MIR1258, LIF, DPT, PLAUR, CPE, PAPPA, SERPINA1, AIF1, BCAN, HMOX1, CXCL12, LEPR, CASP1, CDH3, CHGA,
APOC3, MUC5AC, ITGB3, BDNF, MIR145, ZNF510, AP2B1, NEWENTRY, PSMB7, CALR, ANGPT2, IGF2BP3, FSCN1, CTSD, FABP4, APOC1, TP53, SLC16A1, CXCL11, CFP, KLK3, MIR122, KLK6, SOCS1, MIR542,
GPD1, NEFL, HSPA5, ITIH5, IDH1, GGT2P, SERPINB6, KRAS, ACE, H2AX, EGF, SELENOP, NXPH1, NPTXR, ERBB2, SYCN, MIR25, EIF4E, ANKRD2, ADORA2B, DUSP1, MCAM, MIR129-2, C4B, MIR10A,
CHL1, H19, CASP10, PREP, F10, WEE1, PRM1, RPS21, ARNT2, THEMIS2, IL6, CCL17, WASL, OGN, SIM1, ENG, CFL1, ABCB6, MAGEC1, DPYD, KLK10, FGF2, NPPB, PCNA, CCNB1,
ITGB1, UBC, CBX3, VEGFD, CA9, BIRC5, MIR328, ACE2, TNFSF10, IL18, ERCC1, XRCC1, NEFH, APP, ABCA5, MME, GSTT1, TUBA1C, HEXD, ACHE, FASLG, CRP, IL4, PTGS2, MIR375,
HSPG2, MIR133A1, TFF3, EDN1, MIR30E, NFKBIE, MIR20A, MGMT, MTAP, SCGB1A1, AQP9, IL10, MIRLET7F2, ALB, IGFBP3, L1CAM, CTSL, SRD5A2, APEX1, XRCC4, POLD2, PGF, CYP19A1, PGR, MIRLET7F1,
MIR499A, LBP, CD14, EOMES, MIR210, FBXW7, TNFSF12, FCGR3A, NAMPT, AHR, RBX1, DEFB4A, TNNI3, LNPEP, ICOS, LPA, SEC62, FAS, NOTCH4, SNCA, TIMP2, SRP9, MMP9, TLR2, NPAS2,
APOE, XRCC3, TNFSF13B, MIR199A1, CASP4, CALHM1, MIR135B, MIR126, MPO, TMSB4X, TREM1, NAT2, HGF, IL1RN, RNPEP, DDAH2, ITGA4, CCND1, SMAD3, TNFRSF11B, UCHL1, NPPA, NRGN, BRINP3, HOXA9,
TNF, TMPRSS2, CDH17, MIR92B, XIST, SLC19A1, IL4R, MIR130A, IGF2, COL3A1, SPINK1, MIR9-1, MYC, BAX, MMP14, GGH, PLCG2, ITLN1, KLRK1, NOTCH3, BIN1, MIR34A, TWIST1, VEGFC, MAP3K5,
HK3, MIR21, WNT5A, PTPN11, PTX3, IGF1, PPARG, ICAM1, MMP7, GRN, RRBP1, CLDN8, IL16, COL6A1, ANXA3, SFTPD, SOD2, POU4F1, MIR17, TPI1, VGF, MIR146A, DCN, KLF11, ROR2,
APOB, RPRM, CD52, MACIR, MIR760, GPX1, MIR29A, MIR601, STOML2, CST3, IGFBP1, CXCL10, APC, MSLN, ANXA2, SIX1, PARP1, CDK5RAP3, TNFRSF1B, VEGFA, MIR30D, TCF7L1, ADAM9, HAVCR1, HGS,
MTOR, TNFRSF1A, MIR223, MIR19B1, PLA2G2A, WWOX, MYCN, FGFR1, TGFB1, S100A1, MIF, GDF15, MTHFR, MIR129-1, MIR18A, CA1, ADH5, ANGPT1, PICALM, CYP1A2, POU4F2, MKNK1, APOA1, LIN28B, CCNE1,
CDH1, PTEN, DNAAF4, CTSB, SHC1, TNFRSF13C, TMOD3, MIR23A, MIR187, PON1, MMP1, NOS2, HDC, S100B, NGF, TNFSF11, PTPRC, ANXA1, HPSE, NME1, NQO1, FEZF2, BCL2L1, KCTD8, FOXP1,
HOXB13, CCL2, IL33, TERT, CASP6, AKT1, F2, NUCLEOLIN, FUT2, LEP, GIT1, IFNG, PCA3, TNFSF13, CAPG, LGALS3, S100A2, TRIM21, IL2RA, LTO1, CD44, CUZD1, AMACR, TALDO1, MIR483,
MIR181B1, HAAO, MAPK14, CLU, GRIN1, PIK3C3, FMOD, KLF4, AFP, IL1B, LCN2, SOX9, S100A8, FBN2, MIR222, GSTP1, IL1RAP, PKM, ADRB2, VIM, CTTN, KITLG, MED1, ZNF195, HNRNPH1,
SOX2, MYLK, EGFR, ERP29, TMEFF2, VCAM1, SELP, SDCBP, CYP1A1, NOTCH1, INPP5D, RPS6, FCGR2A, SP1, MIR19A, TP53BP1, CTCFL, PIN1, ALPL, CACNA2D3, ESR1, MIR491, PRAME, KRT20, MAPT,
SERPINE1, IRF4, CD163, MIR7-1, DPP4, HMGB1, SDC1, DLG1, THBS1, TIMP1, TPM3, MUC16, SRA1, CXCL13, MIR29C, SEC61B, SOCS6, UMOD, S100A9, GTF2A1, LIFR, HSPA9, DMKN, FGF21, BAK1,
PHB1, VWF, CXCR4, ESR2, S1PR1, AVP, NBN, CALCA, CLSTN1, MICA, CDKN2A, IL2, ITGAV, SAA1, KLK5, C3, ORM1, ZNF154, HPX, MIR27B, VDR, HLA-E, IDH2, BSG, AURKB,
MIR205, BRAF, MET, EDNRA, LUM, PPIA, GSTA1, MCM5, HSPA2, PRDX1, CEBPD, RIPK3, CDH2, RARB, PECAM1, LGALS1, MMP2, RPS6KA3, HLA-G, MIR141, MIR30A, AGR2, IGFBP6, HSPD1, CTNNB1,
ADIPOQ, PELP1, CCL18, STK11, A2M, FABP1, YWHAQ, ABCC11, CEACAM6, GOLM1, MIR200A, BID, INS, HMGB2, OCA2, DDX3Y, RNF216, AR, CD40LG, ATM, ALK, MKI67, CHGB, FKBP6, RRM1,
FN1, HINT1, CD34, HOXD1
